Organism: Candida albicans SC5314
Source: Gene Ontology annotations
Aspect: cellular component
Evidence codes: IBA biological aspect of ancestor

Genes annotated directly: part of, IBA (5):
CAALFM_C403140CA, ELP3, CAALFM_C400940WA, CAALFM_C112570CA, CAALFM_C402850WA

GO term: elongator holoenzyme complex
A heterohexameric protein complex composed two discrete heterotrimeric subcomplexes that is involved in modification of wobble nucleosides in tRNA.
Identifier: GO:0033588
Parent terms: is a intracellular protein-containing complex; is a catalytic complex
